Organism: Homo sapiens
Source: Harmonizome dataset DGIdb Drug Targets 2026
Set type: drug
Association: protein-drug associations by data aggregation and curation
Measurement: association by data aggregation

Genes (7):
PI4KB, PRKDC, PIK3C2B, PIK3C2A, PIK3C3, PIK3CD, MTOR

Set: TORIN 2
Link: https://dgidb.org/results?searchType=drug&searchTerms=TORIN 2
